Organism: Homo sapiens
Source: Harmonizome dataset ChEA Transcription Factor Binding Site Profiles
Set type: transcription factor binding site profile
Association: gene-transcription factor binding site profile associations from low-throughput or high-throughput transcription factor functional studies
Measurement: association by data aggregation

Genes (2447):
CES5A, SHROOM3, SLC24A3, SLC25A46, TEX11, CRH, LHFPL2, MED14, RAMP3, PTPRG, CEP55, ZNF43, MET, ZNF106, PTGS2, ITPKB, GGTLC1, ICOS, ZNF624, PFN2, PLBD1, BPNT2, PPP2R2B, UNC5C, OTULIN,
ASXL3, RBM20, CLRN1, DLGAP1, HS6ST2, SEC22C, MEIG1, CYYR1, PDE4D, PHF13, S100A10, TRAFD1, ANKFN1, RPS6KA2, MAGI3, SOX17, DNAH12, ANOS1, TTC17, GAB3, MSR1, ATG5, SPHKAP, G3BP2, CNGA2,
SEH1L, DISC1, PAK3, MDN1, TMEM209, ACCSL, GRIA1, ARRDC3, MTX3, RPS29, FEZF1, SNX13, NTMT2, PPP1CB, PARD3B, LRPPRC, CD302, CACNB2, TRIM33, ANK3, GPR39, MAGEH1, CELF4, SLC35B4, PRPF18,
GULP1, CMPK1, REC114, MCC, HTR2C, MYOCD, TREH, ACTR6, GPATCH8, CCDC149, CCDC88A, OR9G1, ATE1, RAB33B, FANK1, SLC16A7, FILIP1, NOAZFP, TOM1L2, VOPP1, S100A7A, CHP2, LDAH, OSBP, SACK1A,
FGFR1, LSAMP, SPINK6, PTPRT, BRINP3, PHACTR1, C21orf91, KCNA4, KCNC4, OTUD7B, NAF1, ACMSD, FBXL17, C22orf31, KCND2, CCN3, SUFU, SLC41A1, GRIN3A, VWC2L, SPANXN3, GNA15, DNAH11, MMP2, CRYBG3,
HCN1, MYO18B, PNOC, C1orf174, TESPA1, HUWE1, CWH43, CCND3, OR10J5, VRTN, SEMA5A, LATS2, RASAL2, SERPINA10, TEX14, TANC1, TRPM3, MYSM1, TRHR, SCN11A, CRISPLD1, ST6GALNAC5, CCDC191, CTNNA3, DCUN1D1,
KCNN3, ADAM22, FOXP2, NOG, B9D1, GPR143, FGD6, TMX2, CPA6, SPATA6, CDK13, AMN1, LRP2, BMPER, TRHDE, GEMIN8, BCKDHB, SEM1, PKHD1, FGF7, KRT75, DDX10, FAM163A, TBCK, ANGPTL3,
LMCD1, L2HGDH, DIRAS3, SLC6A15, FBXL7, BEND7, ANKS1B, AMMECR1, HTR7, EXT2, MUC15, DKK2, DUSP14, TCF7L1, POU4F3, LOXL1, GLRX3, MSI2, ATP1B1, CACUL1, GRIN2B, SPINK5, MED13, TMEM154, NOVA1,
ABCB5, DNAH5, CD2, IRX4, TMEM150C, WDR75, DUSP16, DOCK7, EMC2, TRIP12, LIPC, FSHB, RHOB, MAGEC3, PAPSS1, PRICKLE2, SSBP1, NACA2, TP63, AKAP11, DDX59, CTNND2, ARTN, MGST3, PISD,
RBPJ, ZNF184, KIF21A, PYGB, MSRB3, ASTN1, PTPRC, AP2B1, CCDC13, ACTG2, ARHGAP21, TINAGL1, ZBTB35, DMRTA2, SCML2, ZNF275, CLASP1, EDA2R, CYLD, KIF3B, FAXC, KCNMB3, SGMS2, TET2, COA1,
CASZ1, SMG9, GNA14, ELP3, LIFR, DENND2B, LRP1B, FOXP1, ELF2, STARD13, BRCA1, MAPKAPK3, GFRA2, SPTBN1, DBNDD2, SLAMF7, SINHCAF, TDRD7, NPY, ARHGEF11, TNNC1, ARL3, RGS1, GLI3, ZDHHC7,
MNDA, MTNR1A, FAM178B, PLEKHA6, THSD7B, SULT1C3, CA10, SEC24D, ZNF362, JAM2, ADAMTS2, NUBPL, BSN, ARHGAP26, LACC1, C16orf82, TMEM33, PTPRN2, PTPRA, RASSF5, LRP6, OR6S1, YLPM1, COBL, PER1,
UTP18, COX10, LHX8, SEMA5B, GPR101, KIF20B, ADORA3, CYRIB, AKAP6, HNRNPA2B1, ARL9, UBL4B, SNUPN, LPP, VPS8, DPYD, NDST4, GALNT13, IL37, TOPAZ1, STOX2, RBFOX1, KLF7, SPATS2L, THBS1,
HOOK3, ITGA9, SGK1, CWC15, DMRT2, BABAM2, MTERF1, RAC2, THBS4, LDB2, CD58, ADAMTS16, TBPL1, TMEM63C, TIMP3, SLC22A6, MAST4, TRAF3IP2, CACNA1C, SERTAD2, UGT2A3, WDR70, MARK1, C10orf62, CCDC28A,
HIF1A, POLA1, TPD52L1, TBX18, RFX4, XCL2, BRINP2, TRPC5, EXPH5, SEC23IP, CRISP3, TENM2, PDE4B, SRR, FOXD2, KCNQ3, EMX2, COL12A1, ENTHD1, CNBD1, KMT2E, KLF6, BMP4, IER3IP1, ETFRF1,
FBXW8, SGCA, AFAP1, POU3F2, LRRC1, GCFC2, ARID5B, COX18, SEC22B, SKAP1, SLC24A2, MGMT, DNAJC6, PXDNL, GIMAP8, SPAG16, PAPOLB, FAM78B, SIAH1, DNASE2B, AHCYL2, PPP1CA, LY86, SP100, TNR,
SSTR1, TMCO5A, EEIG2, USP24, HECTD4, SH3PXD2A, RIT2, SLC20A1, DNMBP, IL33, DNAH17, OXA1L, HIPK1, TTLL7, MAPKAPK2, ABCA10, NCKAP5, ADCY9, CEMIP2, QSER1, C1orf87, BLK, SPATA17, CCDC102A, FAM9B,
PELI2, MCF2, ASH1L, CCN4, AREG, CHI3L1, SAMTOR, TTN, CCDC171, GPATCH11, ZHX2, TRPS1, AGK, CYSLTR1, CTIF, DYRK2, BNC2, CD40LG, LRRN3, RCSD1, CDC14A, GRAMD2B, TNFSF18, RBM39, STPG2,
ARID1B, FAT1, DPT, SKA3, HIPK3, LRRC3B, MYD88, ABHD17B, TMEM74, SLCO1C1, GARIN4, DCAF8L1, TCEAL4, MYO1B, TMEM9B, SAXO6, EXT1, PADI1, HMCN1, CCSAP, ODAPH, B3GNT5, CABP5, PHF20, MICAL2,
CTLA4, TENM4, INSL6, RIMS2, RRS1, KCNB2, PPA2, DNALI1, RNF115, FAM9C, HEY1, CDC7, MMP15, RMP64, C9orf43, USH2A, LRFN2, MBIP, KANSL2, FAF1, DNAAF9, SRGAP2, ERN2, ZNF366, VEPH1,
DOCK10, MYOZ2, MKKS, CAPN8, COL25A1, PCSK2, FEM1B, CLIC5, TAFA1, SNX2, FAM219A, AHI1, NLGN4X, SPATA18, DEFB133, WWP1, TEAD4, SUSD4, BMP10, ILRUN, FBXO9, ZNF718, UBR3, PRMT8, SYNPR,
TMEM114, KCNJ12, IPO8, DAP, AMIGO2, LOC81691, ITGA11, CERS6, IFNAR1, KLHL20, NTF3, TMOD3, PRKRIP1, ZCCHC14, FOXN1, ERN1, ELOVL5, ADAMTSL1, TRAM2, CSDE1, ZC3HAV1, EYA3, KCNK2, SPTLC3, PIP4K2B,
RAB6A, TMEM132B, ATG7, PON1, HS3ST2, FER1L6, CDH8, HTATIP2, TICAM2, FHIP1A, PPP1R17, PTPRD, SH3RF3, INTS7, DENND1B, ANKRD45, PRKAB2, NKAIN2, PDCD6IP, GABRG3, PCM1, FSTL4, OR10P1, CHST8, CCDC148,
TCF21, CD160, COL3A1, FAT3, USP42, ATP6AP1L, NEUROD4, ATF7IP, ANXA13, SEC16B, FAS, ZCCHC12, SKAP2, ADAM19, ALCAM, FSTL1, PARP11, MTCL3, EZH2, TMEM144, GRPR, LONRF3, XYLT1, ARL4C, BBS12,
TEX36, THNSL2, CDCA7L, ZNF716, METTL18, NT5DC3, SSTR4, MYT1L, SRGAP3, ARMC3, IL12RB2, MMADHC, MEIS2, MMD, PIP4K2A, ADGRD1, EPHX2, DNAJC10, TMEM125, DENND1A, SV2C, CEP120, CYP4A11, CMTR2, ULK2,
CSGALNACT1, MTURN, SNX9, IFT74, CLEC4A, TANC2, STK33, CIMIP1, COQ10B, PCLO, NES, VAV3, FBN1, SCN9A, USP47, PTPRZ1, CLEC16A, FLNB, WT1, TEAD1, ABCA4, PARN, SUPT6H, EXO1, IKZF2,
ANO10, POTEB, CBX4, OR6Y1, C11orf42, PRELID2, TNS4, NPY4R, GNAQ, GALNT14, SLC16A2, PLS1, KRT28, CCL7, CALB2, TRIM43B, SMOC2, SRPX2, ATP2B2, ATXN1, LBR, FGF1, KIDINS220, AOAH, BHLHE40,
OAZ2, NEK11, ZBBX, CORO6, MYO6, CCDC32, ZYG11A, HSD17B6, ANXA5, ACOXL, MEGF10, PCDHB2, CPA4, HMGXB4, LYZL1, ZC3H4, SNRPE, CNTN1, ADORA2B, CACNB4, SDR16C5, RAB12, WDR13, HPSE2, ADAMTS9,
IGSF1, IL1B, PPM1K, SGMS1, SUDS3, CD247, INSIG2, TSPAN7, FGFR2, DNAH9, ADK, NRXN1, G0S2, FRAT1, COL4A6, TLR5, LHFPL3, DAB1, KSR2, MFSD6, HIBADH, ANKHD1, KCNMA1, RGS4, PLCG1,
RGS18, CAMK1D, TTI1, VPS13C, NFASC, BTBD19, CACNB3, MITF, CDH13, ENOX2, IYD, PDZD2, PSD3, SMPX, PPP1R3A, ERCC6L2, GDA, PLPP4, HPDL, TREM1, LINC02694, ENPP2, SH3PXD2B, CAMTA1, ANKIB1,
FBP1, RSPO4, SPTLC2, TTC29, CDH4, PRDM11, SLC22A3, LIN28B, TTC39C, SNTB1, MICU2, TDRD5, IGF1, GRIA3, FSTL5, OSBPL3, KLHL38, TMEM232, EMILIN3, LUZP6, ZIM2, BMP2K, KNG1, TCEAL8, MEIS1,
ATG10, MORN5, LAPTM5, SGCZ, DMD, DBR1, IGFBP7, ETV6, SFR1, FAM53C, DPP10, CD46, CMC1, P2RY1, RDX, TES, CUBN, MAML2, ZNF595, SYNE1, BTBD3, ZDHHC11, EBF3, BTBD8, PROK2,
SLC26A4, ARB2A, GLIS3, BHLHE23, F5, UBXN2B, GPRIN2, NKX6-1, P2RY10, CACNA2D3, G3BP1, THOC7, GRHL2, AMOT, ROCK1, METAP1, PAQR3, RPL10L, UBE2G1, ZBED5, JARID2, UCK2, GRM4, NDRG1, MRPL36,
HMGA2, ICA1L, PRKCB, TNFSF8, NRCAM, CASK, DLX6, SPP2, HDAC8, IRX2-DT, UBE3B, AK5, ZSWIM2, RGS2, BTBD16, FIGN, HAO1, CDYL, AGBL4, ARL15, SVOP, SCMH1, SNX27, LCNL1, RNF144A,
ENTREP3, DCAF4L2, RP2, MYO1D, TRRAP, UBR1, TECTA, SLC44A3, SLC2A10, CCN2, CRB1, SLC26A11, MYRIP, EVA1A, MGAT4C, MRPL14, ZNF800, SATB2, SHH, ZEB1, JAK2, MFSD1, SPAG17, CLINT1, WDPCP,
HELT, NOS1, FMN2, CAVIN4, ADGRG6, CCNA1, LRMDA, HSD17B12, PRKAA2, YAF2, RNF217, ST6GALNAC3, SCN4B, FIGLA, NYAP2, CCDC138, ACTN1, CRTAC1, DGKI, NPBWR1, ROCK2, GALNT7, TSPAN33, ZCCHC7, TAF7,
RAB18, SERPINA7, SLC12A6, CHD1L, MCHR2, ISCA1P1, SYT10, PAX3, OGN, PAX6, GAB2, REG3A, S100A7, SLC7A1, TRPA1, SNRNP48, CLTA, IL1RAPL1, PHF12, ZNF596, H1-6, ZNF518B, NDUFAF6, ARHGAP15, STK32A,
SFMBT2, ZAR1, EGFLAM, DCP1B, ADAM10, SLC30A5, TMEM163, TTLL5, DCDC2, JAG1, PKDCC, SIM1, C7orf33, TRPC6, LVRN, MTERF3, VGLL3, BCAT1, GRIK1, ELMO1, FGF12, RGS17, HLF, ACTC1, DDAH1,
FNDC7, TBCA, LSM11, TRAPPC9, SYT1, ZNF438, SSBP2, CUZD1, IGSF11, C1QL2, PSMD5, KLF3, PDGFD, ANGPT1, OPN4, EXOSC3, INPP4B, SAP130, HTR1E, CPNE2, SRD5A2, KCNC3, SLC10A7, DERA, TANK,
ITGAE, SPIRE1, SOCS5, OPRK1, CYFIP2, ZBTB8A, LCE2D, GDAP2, PAX2, FHL2, BCL11A, CWC22, CADPS, NBEA, ABTB3, OAT, PTPDC1, VAT1L, NAT2, FBXW11, OR5M8, CPS1, GRIK4, TMEM215, ADRB2,
USP2, RASEF, SLC38A4, DOCK3, MID1, CNTN5, SH3D19, TXK, LRBA, KDR, DCC, ZNF3, ZBTB17, NFIB, CYP26C1, COQ8B, SP8, GSDME, SPTBN5, LUC7L2, PID1, PALM2AKAP2, IRAG1, PDE10A, MMAA,
HTR5A, PRKCH, CDC73, PPP2R5A, FHIT, ZNF717, ADAMTS3, GPN3, NDNF, RASSF10, TBC1D7, GRIA2, CD82, IFIT1B, TRIM48, SIPA1L2, LRGUK, HTR4, FRMD3, KCNF1, GLCE, MMUT, BACH2, ELAPOR1, AGTR1,
FNDC1, DOCK8, EIF3L, MFAP3L, NUDT17, MAP2K1, SHCBP1, ENOX1, PPP2CA, PLXNA2, SQOR, MOCS1, KIF13A, CFAP95, SYNRG, SIK3, C9, ZNF536, ESRRG, ANO6, AUH, PPIP5K2, NRP1, ILDR2, PLXDC2,
GNAL, KIAA1671, FMR1NB, ATP8A2, SLC31A2, LIMCH1, TNFRSF11B, MAP2K5, C1orf21, EIF5, C12orf75, LRRTM4, GKAP1, AFAP1L2, ARL1, EPDR1, SLC16A9, GARIN2, NRG3, RIOX2, PRKN, APOB, PAPPA2, SOAT1, DNAJC1,
SARNP, CAPZA3, ELAC1, OXCT1, LMOD3, PARP8, METTL13, DCTN3, ANKRD6, RBL1, ARMH3, ZFHX4, RNF169, MPC2, AVEN, KDM1A, PIK3C2A, VRK1, FAM167A, NRXN3, GABRQ, NUDCD1, PENK, A4GNT, KCTD16,
NT5M, FBXO42, SORCS3, LONP2, GNAO1, PRKCA, PABIR1, GPBP1, KMT2C, WIPF1, ANKRD55, CPNE4, MICAL3, OR2A12, ETFA, OSBPL2, PREX2, IGSF21, DHX15, INTS9, CYP7B1, RBM15, IL15, CNTN6, CDK5RAP2,
NEBL, RANBP17, SYNPO, ACP5, NCK1, TRIQK, PTPRJ, KIAA0825, IL10RA, RPH3A, UTP20, PTHLH, FBXW12, C1orf220, VANGL2, TMEM43, CGGBP1, DTD2, ZNF706, TLE3, KCNK3, BIN3, NRSN1, NHEJ1, SCG2,
PRRX1, FAM91A1, NEK7, CCN1, GPHN, DPYS, AP2M1, MYH7B, ECT2, CDK6, ZBTB38, SOX9, AREL1, RRAS2, ST8SIA4, PTPN1, RETREG1, WARS2, LMO3, CCNY, CEP20, REV3L, CAPN13, LPIN1, ADAM23,
PTP4A1, IRF2, TBC1D14, DTNB, DYNLRB2, PLAC1, PCDH7, DOCK1, PRLHR, SAMD4A, NF2, GAB1, MYLK4, NUP210, PKP1, DYNC2H1, TRIP4, RGS13, INPP4A, SUV39H1, PCDH15, C12orf42, ZNF280D, ANXA4, DIPK2A,
TACR1, SLC9A4, MED27, DUSP22, PACS1, STIM2, CREB5, BICDL1, PEDS1-UBE2V1, SAXO1, IMMP2L, SLC4A8, CDK8, ADGRB3, TTBK2, DNHD1, ABCC1, DUSP6, NCK2, GPC3, FMNL3, MAGI1, ENDOD1, SLC16A4, ATP5PF,
KCNK10, SPTY2D1, APOH, INSYN2B, WSCD2, CACNA1E, NFE2L3, PLP1, THRB, SPTLC1, TIPARP, FOXG1, SEPHS1, STC1, XPR1, DTL, CYP39A1, SLC22A23, SHISA9, RUFY3, CFAP52, SALL1, PGR, SDC3, TOLLIP,
ADGRE3, RPGR, LINGO2, CALB1, EIF3H, RALGPS2, ACVR2A, DMBX1, BCAR3, CEP44, PPM1L, CACNG7, DIP2B, CDYL2, ZSCAN16, C7, AFF3, TGFBI, GABRA2, MVB12B, KCNK9, COPS3, KREMEN1, DDX20, CIMAP3,
ZNF639, B4GALT4, THSD4, CARMIL2, GCN1, UNC80, RBM15B, RYR2, LRRC8D, PICALM, GATA6, RELN, GRID1, MAGEE2, RREB1, PLCB4, CEP162, TRAF3IP3, ARHGEF3, SGCD, SDC1, PSMA5, RAD51B, LINC01588, RNF220,
NFIA, CTNNA2, ACTR3B, NKAIN3, SLCO2B1, SLC16A10, HMGB4, PCDHA1, BZW1, SERGEF, BCAS1, PTS, PTCH2, STAU2, TMX4, AKIRIN2, HRH2, POTEA, PIWIL2, FUT8, CRACR2A, ZNF354B, LMOD1, KIAA0319L, MACROH2A2,
GALNT18, RSBN1L, NFATC2, INAVA, SHANK2, PLPBP, GPRIN3, PTPRM, EPHB4, BCAS3, GABRA1, APCDD1L, ZSCAN5B, PRR34, GRM1, MKX, SLC25A13, SACK1F, SLC25A4, CNTN4, ROBO1, DDX3X, PRPF38A, MDH1, LCMT2,
LRFN5, GNS, TOP1, RNF7, RPS6KC1, DGLUCY, KCNJ16, TMEM266, ETNK1, LGALSL, METTL22, KRCC1, GINS3, DSCAML1, ATP13A3, TOR1B, ETV3, ACP3, NRIP1, ZNF521, TEX2, ALK, PAK1, GPD1L, FRAS1,
CADM3, CLEC14A, STAC, GJA5, GCLM, OR10V1, TMPRSS12, TMEM107, TAF1, LRRC4C, ABCB1, NRK, SLIT3, URI1, RAP1GAP2, MANBA, RAD21L1, COQ6, ARMH4, PALLD, OR5D13, NAA25, GCM1, ADGRA3, LIN7A,
TIMD4, DAAM1, NAA11, SLC12A2, RND3, E2F6, INTS6L, ZBTB20, RDH12, PLCG2, NMUR2, DCHS1, PDHX, CYTH1, ARHGAP10, CCSER1, HSPB8, ASCC3, FANCC, FBXO34, FOXD1, CNTNAP5, EYA4, ZNF518A, ADD1,
RFX3, CFAP58, PDE4DIP, ELL2, ROR2, CD59, MYB, AIG1, TNFSF11, LAMC1, EPHA5, ATAD2B, PACSIN2, DTWD2, TMEM220, KCNAB1, SCIN, TRERF1, CABIN1, ATP2B1, DCLK1, ABHD12, NOL4, MAP3K5, FAN1,
MLANA, FEM1C, RAB32, CALN1, GABRR2, PIGU, MBNL1, TMEM14A, FOXO1, RXRG, TM4SF18, CD1B, IRS1, KCND3, MAN2B2, SLC35F5, MGAT5, REPS2, CLDN22, ADCY2, ZNF618, TNFSF9, TMPRSS9, EPHB1, COL23A1,
EDARADD, GALNT2, C20orf202, XPO7, ZDHHC17, KRT71, DDR2, GALNT3, MUC16, DUSP10, ACBD6, DLC1, FKBP9, PEBP4, RYK, USP49, PROX1, RRP15, AGFG2, E2F7, CTH, DYM, SSPN, C4BPA, C2CD4B,
FAM120A, SYTL5, XKR4, NMNAT3, SGK3, IFI44, LPAR1, SMIM43, ZNF384, NCOA1, NRG1, TOMM7, ABI3BP, NSUN3, BMP5, CCSER2, GUCA1C, UBN2, EPB41L4B, PRKX, APTX, SREK1, REEP3, DIS3L2, SHB,
ZNF597, EXOC4, PCDH19, SHISA3, CORIN, TMEM177, ATP1A1, CEP43, BICC1, RTL8B, FOXI2, GABRB3, ETV5, SLC35A5, BET1, TTC39B, TBX5, AXIN2, TMEM131, ACTR3, CMTM8, MMP12, KIF5C, ZFYVE9, CHD7,
VDAC1, OXR1, SANBR, BCL9, TYR, SH3RF1, LY9, THNSL1, CALM2, CBLN4, RNF157, LDHAL6A, OR5H14, ZFHX3, CD55, CLCA4, GADD45A, WLS, WWTR1, PPP4R2, BLOC1S6, PLCXD2, SEMA6D, LAMB1, SUMF1,
SHROOM1, ATF6, SYT16, VMP1, PFDN1, LCE2B, RIIAD1, TSPAN8, FAM234B, ATXN10, TEX13A, SHANK1, DIPK2B, SPRR2F, TNIK, MROH9, ECHDC3, WDR43, ZNF608, TBX15, RASL11B, SERPIND1, CNTNAP2, ACP6, SLC6A17,
HTR1A, VPS54, EDIL3, GRIA4, BMPR1B, SAAL1, GANAB, LINC01559, PDS5B, ASIC2, GEN1, ME3, STX11, HELZ, SYNDIG1, GALNT17, GIMAP2, MRM3, RABGAP1L, SLC1A3, GLS, HEXA, RPE65, PCBD2, HERC1,
PCSK1, EPN2, UBR4, POU3F3, RYBP, TJP2, LYRM9, PRKD1, PRDX6, SBSPON, EPAS1, TOX3, RXRA, TMEM92, XRRA1, CHGB, SUCLG2, BATF3, CRY1, ALS2, CREB1, RASD1, PLEKHM3, HDGFL1, CELF1,
ZNF460, TRPC4, TBX19, ATP10A, HRNR, IL17F, COL28A1, LINC02903, HECW2, HACD2, BAGE, VSIG4, CALM1, ODF1, AOPEP, SUGCT, FAT2, MOSPD2, SIX3, OSCP1, NXPH1, GYPC, POFUT3, VTI1A, FANCD2,
ZNF292, DOCK8-AS1, PDCD1LG2, PIK3R1, SCHIP1, MAGEA4, SMAGP, THSD7A, STRA8, PCNA, GALNTL6, PPM1H, FAM181A, TENM1, VWC2, APBB2, TMC2, CFAP126, UNC5A, CPEB2, SNX10, BHMT2, SLC22A4, CAD, NMD3,
RALB, SLC6A11, LRRC4, AKR1E2, PTGER3, MAST2, FBXL13, ATP6V1D, ZNF638, TPTE, NKX2-3, PEX10, NRN1, LRP1, NCKAP1, AP3M2, KIF6, DGKG, MTAP, SLC22A16, FRMD4A, ABCA12, CPSF2, PRKG1, EFCAB7,
GIMAP4, LELP1, NUMA1, ADGRV1, LORICRIN, NAP1L5, ZNF92, LIPH, RIT1, PRICKLE1, ARHGAP40, BUB3, ANKFY1, PLSCR4, OPA1, B4GALNT3, FAM13C, PLEKHG7, GLIS1, CMYA5, H2BW2, CTSC, RAB11FIP5, NEUROD1, SLC2A12,
VWDE, CFAP77, TAB3, DHX9, CRHR2, GLRX, GPR156, KDM6A, PTPN14, TNFRSF10D, CPEB4, ADAT1, PGRMC2, SNIP1, ZNF507, RSPO2, XKR9, CCDC91, CSTPP1, CTNNBL1, CFAP36, LEKR1, WNT10A, ZNF148, CKAP5,
FZD4, ATP1B3, SALL4, CPNE8, BBLN, SMG7, C1QTNF3, COPZ2, SRSF8, NFKB1, PTGFR, AR, EBF1, MAP2K3, ZBTB34, CD48, CELF2, ARHGAP20, VTCN1, GLRA2, ZNRF3, S100A11, PROM2, RBMS3, COMMD10,
KCNJ13, DDX56, EPC2, CALCRL, KIZ, LDHB, SLC4A10, CSMD1, BHLHE22, CXCL2, REG4, SLC30A8, ZNF568, PDZK1IP1, TNRC6C, ELAVL4, SASH1, SPEF2, PPP6R3, NLK, SOX6, PRXL2C, TACSTD2, SETBP1, TCP11L1,
TLN2, ECI2, ZNF609, TMEM87B, RNF112, BEND2, LMX1A, CDH12, BMP2, LTBP1, ELK1, CMIP, ROS1, SLC1A1, AUTS2, CSTF2, SUCO, STX18, DNM3, PRDM2, ATRNL1, CYSTM1, ZC3H12B, VCAN, CTPS2,
B3GALT2, ERC2, DAB2IP, IRX3, FCRL4, RNF144B, ELMOD1, CD96, ARPP21, FAM133A, NDFIP1, HYDIN, WASF3, ASB4, SPINK7, NUAK2, PRSS12, UBR5, C3orf52, CAB39, DLG2, YTHDC1, RMDN2, GPD2, LGR6,
SRRM4, VASH2, TMEM260, COG2, ITGA6, HTRA1, FRY, RGPD4, EPB41L4A, CLPB, SMARCA2, BLCAP, CARNMT1, BAMBI, GABRA3, XXYLT1, ST3GAL3, CRCT1, C1orf56, KL, GORAB, PNPLA7, GDAP1, MTUS2, RSU1,
ZFP36L1, RPN2, PPP4R4, ZNF804A, GUCY1A2, DEF6, RIMS1, H2AP, FHL1, PPFIA4, ZNF157, RESF1, MMP13, PPP1R14C, PRDM14, LIX1, WASHC5, GRIN2A, LRTM1, WDR36, RAB3GAP2, TWSG1, EFEMP1, RAET1G, KCNH1,
ZC3H12D, ITGB1, GMFB, MAP10, HIVEP1, ROR1, DHRS2, DPP6, NAALADL2, RTL4, TNNI3K, MATCAP2, COP1, VEGFA, PITPNC1, KCTD8, PDCD10, ZNF32, GARS1, DUSP1, TRIM34, KCNK12, PTN, GABBR2, CALCR,
FOS, DBT, SLC38A2, ZMAT4, ZNF300, SORBS1, WAPL, SRSF4, NR6A1, KCNMB1, RAB3IP, CKAP2L, ATP13A5, SLC5A7, KHDRBS2, SPINK2, FAM170A, ACTL8, SPRR2G, ANKRD42, AZIN1, LINGO1, OPTC, ELAVL2, MBD5,
PYGO1, KCNH8, NPSR1, PDGFRA, SLC29A1, FZD8, NRDC, FKTN, TNS1, NIBAN1, MED10, KCNIP4, ATP9A, SLC40A1, BIN2, LRRC8B, CENPF, TSPAN19, DUOXA2, FERMT1, UGT2B4, CADM2, ATXN3L, SFXN1, SYN3,
RASGEF1B, NAMPT, LTA4H, GTF3C6, RERE, TMEM132C, C9orf163, CCDC112, SH3RF2, HSPA12A, AK3, FRMPD1, SLC4A4, GAP43, IMPG2, IFT70A, SH3KBP1, MID1IP1, SLC25A31, COL24A1, TPRA1, RBM41, LGI2, ZNF281, NIPBL,
PRSS48, EIF4G3, PHKB, COL6A5, GNPNAT1, LEUTX, GLRA1, HTT, SLC22A12, LEMD3, GLDC, ZNF14, OASL, CHRM2, ARHGEF26, MAP3K1, ADAMDEC1, RGS8, CHN1, CLXN, C8orf34, OLFM3, DST, SNRPB, LGI1,
CCDC190, STMN2, PIGH, NELL1, AMPH, CHSY3, CHST3, NPAP1, CHD9, EDN3, DENND10, GREB1L, ZYG11B, CCDC93, GFRA1, ZSCAN22, SRGAP1, PPP3CA, SIX6, CHI3L2, UST, DNAJA4, AGTR2, ZBTB33, TNP1,
PARD3, PJA2, PLCXD3, HSD17B10, ZNF462, GID4, CFAP107, SLC25A36, HIVEP2, KAT6A, AQP2, PLXNA4, DENND2C, BDNF, GPR12, FARSB, HADH, KIF14, MTDH, GOSR1, SH2D2A, OR6P1, PRIM2, COL6A3, HOXB13,
PIPOX, PROM1, AMPD3, LRATD1, ZNF385D, MAN2A1, CHD6, VWA8, CACNA1D, LRIG3, CCDC140, KIAA1217, ST7, COL5A2, PIR, SLC35C1, MAT2B, OR56A1, OGDHL, KIF2B, NALF2, SHC3, GFPT1, RIN2, EPB41L2,
ENSA, KCNS3, EPB41L1, ZC3H14, SLC7A14, GRB14, ROBO2, SCOC, UGT2B10, CHN2, PPP4R1, SCFD1, METTL15, BBS9, LRRC8A, FSIP1, NUP210L, CAMSAP2, PPP1R16B, RC3H1, TMEM200C, DNAH14, C2orf76, NDUFA5, JAKMIP1,
PAAF1, ATG4C, FAM76B, PGLYRP4, MGAM, GPR161, DTX3, RIMS4, RNGTT, HIVEP3, SLC25A21, NUF2, RPTN, FOXN3, CCDC185, PCYT1B, KCNT2, CSNK1G3, TBL1XR1, CHCHD6, SHE, RFX8, DCAF6, RFX7, ARHGAP31,
SPATS2, DICER1, RNASE10, CCDC150, RPL21, RIN3, UBE2E2, CYP24A1, DDX51, TMTC2, CWC27, MIF4GD, FGF10, SMYD2, BBS5, LRRC17, MAGEB18, COL19A1, HINT3, SHROOM2, ICA1, DAPK1, PIK3C2B, SLC39A11, PCNX2,
PTPRU, CD34, RCHY1, ANKRD44, TCERG1L, P2RY14, PXN, YPEL2, MEGF11, SLC9A2, CD3E, ARHGAP42, NUFIP2, ASAP1, FAM241A, ZZEF1, GRID2, MARK3, TACO1, PTCD2, NPFFR2, GNL2, CRIPT, MAP1B, BAALC,
PITPNM3, KCNC2, KIRREL1, MLLT3, GPR87, HEATR6, SUSD6, KCNIP1, PARM1, DOCK5, PTPN21, PDZK1, SYNE3, C4orf50, DOCK11, NRP2, ACER3, AVPR1A, LDLRAD3, NECTIN1, SOX5, PLCB1, DIAPH2, PLA2G4A, AFG1L,
LRRTM1, KIF9, SMAD1, IRX6, SLC8A1, SOBP, MYO3A, CDH23, NLGN1, GCC1, RPIA, LHFPL1, OSR1, AIM2, PBX1, PDE1A, IL19, LEPR, ENOSF1, SLC35F1, ALMS1, ASTN2, MOB3C, RETREG2, TTC7B,
FASLG, IRAK2, ITPR1, SLC44A5, LINC02860, PLAGL1, NLRC4, IL23A, TAFA2, SLC26A8, EIF3J, WNT5A, CT55, ZNF81, SLC35F3, ZSWIM8, TMEM131L, STX16, RAPGEF2, LYZL4, CD276, PMCH, SLC10A4, STK32B, KALRN,
MYO1A, RALY, WDR64, MRGPRX2, GARNL3, LMO2, PATJ, PSKH2, OR5H1, MAOB, MROH2B, TRPC7, QSOX1, UNC5D, STMN4, LYST, GRM7, MACROD2, LRIG2, MAGI2, PIP5K1B, ERC1, NAP1L2, PTCD3, RGL1,
NSMCE2, SMCO4, TRIT1, TIPE3, ABRA, SERTM1, MASP1, FGGY, NHS, PDYN, TOP3B, RRAGC, F2RL2, RNF216, MEP1A, NUP93, CD109, HHAT, DARS2, TM4SF4, MYH10, SETMAR, ADTRP, RABIF, KIF23,
CLDN1, PTCHD3, CXorf66, TMEM158, EGFR, SNTG1, SLK, CLSTN2, GON4L, PKIB, GRM8, SLC39A10, TSPYL1, HNF4G, GIPC2, STK35, RUFY4, BANP, KIAA1549, DGKB, TUT7, EDN1, PRRC2C, ECT2L, FGD4,
KDM8, DPH6, SHISA6, MSRA, XDH, SLC22A9, KCNH7, AMOTL2, MKLN1, PPEF2, SLC9A9, RNF38, PCMT1, TYW5, OR10R2, EPHA6, MARCO, KCTD13, RPA3, OR51G2, KLHDC10, GPR155, PAX7, OR1G1, CCDC80,
LARGE1, KIF5B, LYG2, RS1, HSD11B1, NID2, BRINP1, CPQ, FBXO31, KANK1, ANGPTL1, ADGRF5, KCNE4, PHF21A, TTC32, OLIG2, PLEKHA7, NOS1AP, TMA7, UIMC1, TIMP4, KSR1

Set: SMAD4-21799915-A2780-HUMAN
Study: PMID:21799915
